Organism: Xenopus laevis
Source: Alliance of Genome Resources disease annotations
Evidence codes: IEA electronic annotation

Associated genes (2):
- taf13.L (TATA-box binding protein associated factor 13 L homeolog): implicated via orthology, IEA based on TAF13 (Hsa)
- taf13.S (TATA-box binding protein associated factor 13 S homeolog): implicated via orthology, IEA based on TAF13 (Hsa)

Disease: autosomal recessive intellectual developmental disorder 60
An autosomal recessive intellectual developmental disorder that has material basis in homozygous mutation in the TAF13 gene on chromosome 1p13.
Identifier: DOID:0081222
Synonyms: INTELLECTUAL DISABILITY, AUTOSOMAL RECESSIVE 60; Mental Retardation, Autosomal Recessive 60; MRT60; TAF13-RELATED CONDITION
Parent terms: is a autosomal recessive intellectual developmental disorder
